sexual reproduction
Canis lupus familiaris, Gene Ontology annotations

A type of reproduction that combines the genetic material of two gametes (such as a sperm or egg cell or fungal spores). The gametes have an haploid genome (with a single set of chromosomes, the product of a meiotic division) and combines with one another to produce a zygote (diploid).

Identifier: GO:0019953
Parent terms: is a reproductive process
Child terms with annotated genes: gamete generation (300); fertilization (88); meiotic cell cycle (148)
Aspect: biological process
Further genes annotated only to more specific terms: 453
Evidence codes: ISS sequence or structural similarity

Genes annotated directly (1):
- LEP (leptin): involved in, ISS
